Organism: Rattus norvegicus
Source: miEAA, Cellular miRNAome Highly expressed mature

microRNAs (11):
- rno-miR-125b-5p
- rno-miR-21-5p
- rno-let-7c-5p
- rno-miR-27a-3p
- rno-miR-143-3p
- rno-miR-99b-5p
- rno-miR-10b-5p
- rno-miR-127-3p
- rno-let-7f-5p
- rno-miR-100-5p
- rno-miR-22-3p

microRNA set: Highly expressed in Osteocyte
